418 min post first-cleavage Ce
Caenorhabditis elegans, WormBase development annotations

The time period encompassing the 418th minute post first cleavage at 20 Centigrade with respect to Sulston's lineage tree.

Identifier: WBls:0000529
Parent terms: is a occurrent; is a C. elegans life stage occurring during comma embryo; part of comma embryo Ce

Genes expressed at this stage: WBPaper00040986 (56):
alr-1, ama-1, attf-4, C25D7.10, C50F7.5, cdc-5L, ceh-16, ceh-21, ceh-41, ceh-43, ceh-6, cep-1, cnd-1, dhhc-10, die-1, dsl-1, egl-27, egl-5, elt-1, elt-6, eor-1, F21D5.9, fkh-4, gadr-1, ges-1,
glp-1, lin-26, lin-39, lsy-27, mab-5, madf-10, mnm-2, moe-3, myrf-2, nfyb-1, nhr-171, nhr-23, nhr-25, nhr-49, nhr-68, nhr-69, pal-1, pgp-3, pha-4, R144.3, rad-54.L2, rbm-26, saeg-2, sdz-28, sup-37,
swsn-7, tbx-8, tps-2, ttx-3, unc-130, zip-8
